# cellular response to morphine

Organism: Macaca mulatta
Source: Gene Ontology annotations
Aspect: biological process
Evidence codes: IEA electronic annotation

Any process that results in a change in state or activity of a cell (in terms of movement, secretion, enzyme production, gene expression, etc.) as a result of a morphine stimulus. Morphine is an opioid alkaloid, isolated from opium, with a complex ring structure.

Genes annotated directly (2):
- OPRM1 (opioid receptor mu 1): involved in, IEA
- PPP1R9B (protein phosphatase 1 regulatory subunit 9B): involved in, IEA

Identifier: GO:0071315
Parent terms: is a response to morphine; is a cellular response to isoquinoline alkaloid
